Organism: Mus musculus
Source: Enrichr library MGI Mammalian Phenotype 2017
Set type: genes associated with a phenotype

Genes (24):
Atp1a2, Cacna1s, Ca3, Dmd, Dnm2, Esr2, Grk5, Kcnma1, Kcnmb1, Lep, Mtmr14, Myh11, Mylk, Neb, Pvalb, Ryr1, Ryr3, Scn4a, Sgcd, Sptbn4, Srl, Tnnt1, Tpm3, Ttn

Set: MP:0005620 abnormal muscle contractility
